# HP_ABNORMAL_AORTIC_ARCH_MORPHOLOGY

Organism: Homo sapiens
Source: MSigDB 2026.2.Hs, Human Phenotype Ontology

Abnormal aortic arch morphology. An anomaly of the arch of aorta. [https://orcid.org/0000-0002-0736-9199]

Members (81):
- RREB1 (ras responsive element binding protein 1)
- MAP3K7 (mitogen-activated protein kinase kinase kinase 7)
- IFT56 (intraflagellar transport 56)
- PUF60 (poly(U) binding splicing factor 60)
- GATA6 (GATA binding protein 6)
- KMT2D (lysine methyltransferase 2D)
- TMEM260 (transmembrane protein 260)
- UGGT1 (UDP-glucose glycoprotein glucosyltransferase 1)
- DGCR6 (DiGeorge syndrome critical region gene 6)
- GJA1 (gap junction protein alpha 1)
- MEG3 (maternally expressed 3)
- IPO8 (importin 8)
- SRSF1 (serine and arginine rich splicing factor 1)
- FGFR1 (fibroblast growth factor receptor 1)
- PPP2R1A (protein phosphatase 2 scaffold subunit Aalpha)
- PIGN (phosphatidylinositol glycan anchor biosynthesis class N)
- PPP1CB (protein phosphatase 1 catalytic subunit beta)
- STRA6 (signaling receptor and transporter of retinol STRA6)
- WT1 (WT1 transcription factor)
- JMJD1C (jumonji domain containing 1C)
- KDM6B (lysine demethylase 6B)
- ZIC3 (Zic family zinc finger 3)
- MCTP2 (multiple C2 and transmembrane domain containing 2)
- HIRA (histone cell cycle regulator)
- JKAMP (JNK1/MAPK8 associated membrane protein)
- ALG3 (ALG3 alpha-1,3- mannosyltransferase)
- ARVCF (ARVCF delta catenin family member)
- MYRF (myelin regulatory factor)
- PLXND1 (plexin D1)
- CRELD1 (CRELD disulfide isomerase 1)
- DLK1 (delta like non-canonical Notch ligand 1)
- WDR26 (WD repeat domain 26)
- ACVR2B (activin A receptor type 2B)
- TBCK (TBC1 domain containing kinase)
- SCAF4 (SR-related CTD associated factor 4)
- CFAP53 (cilia and flagella associated protein 53)
- CIROZ (ciliated left-right organizer protein containing ZP-N domains)
- GBA1 (glucosylceramidase beta 1)
- FRYL (FRY like transcription coactivator)
- PIK3R2 (phosphoinositide-3-kinase regulatory subunit 2)
- SEMA3E (semaphorin 3E)
- CHD7 (chromodomain helicase DNA binding protein 7)
- SF3B2 (splicing factor 3b subunit 2)
- TELO2 (telomere maintenance 2)
- BCOR (BCL6 corepressor)
- PKD1L1 (polycystin 1 like 1, transient receptor potential channel interacting)
- GLI3 (GLI family zinc finger 3)
- PTH1R (parathyroid hormone 1 receptor)
- MYCN (MYCN proto-oncogene, bHLH transcription factor)
- GNB2 (G protein subunit beta 2)
- CREBBP (CREB binding lysine acetyltransferase)
- DNAH1 (dynein axonemal heavy chain 1)
- GP1BB (glycoprotein Ib platelet subunit beta)
- KDM6A (lysine demethylase 6A)
- CCT3 (chaperonin containing TCP1 subunit 3)
- ESS2 (ess-2 spliceosome associated protein)
- FLT4 (fms related receptor tyrosine kinase 4)
- ZMYM3 (zinc finger MYM-type containing 3)
- NKX2-5 (NK2 homeobox 5)
- SMG9 (SMG9 nonsense mediated mRNA decay factor)
- PLD1 (phospholipase D1)
- RTL1 (retrotransposon Gag like 1)
- EP300 (EP300 lysine acetyltransferase)
- EMILIN1 (elastin microfibril interfacer 1)
- DNAH9 (dynein axonemal heavy chain 9)
- UFD1 (ubiquitin recognition factor in ER associated degradation 1)
- DHRS3 (dehydrogenase/reductase 3)
- DGCR8 (DGCR8 microprocessor complex subunit)
- SUCLG1 (succinate-CoA ligase GDP/ADP-forming subunit alpha)
- TBX1 (T-box transcription factor 1)
- CLXN (calaxin)
- DIS3L2 (DIS3 like 3'-5' exoribonuclease 2)
- KRAS (KRas proto-oncogene, GTPase)
- COMT (catechol-O-methyltransferase)
- FOXF1 (forkhead box F1)
- MED16 (mediator complex subunit 16)
- MMP21 (matrix metallopeptidase 21)
- CIROP (ciliated left-right organizer metallopeptidase)
- GDF1 (growth differentiation factor 1)
- SEC24C (SEC24 homolog C, COPII component)
- DGCR2 (DiGeorge syndrome critical region gene 2)

Exact source: HP:0012303
